Organism: Homo sapiens
Source: ChEA3 tissue library, hematopoietic
Content: genes co-expressed with the factor in samples of this tissue

Co-expressed genes (300):
RP11-267M23.5, RP11-585F1.8, SDAD1P4, AC010132.11, RP11-282M16.1, RP11-158I9.1, AC006499.2, AGGF1P10, RP3-415N12.1, RP11-343C2.7, RGL1, RP11-746M1.8, FRG2C, RP3-521E19.3, NOX5, DUX4L26, CPLX3, DHX57, RP11-362I1.2, OR4C7P, PLEKHA3, USP9YP9, RP11-566H16.1, IGLVIV-53, DLG1,
RP11-112L18.1, RP11-589M2.1, CIMIP7, CDK2AP2P3, ZSCAN4, OR4C3, PIH1D2, AL353997.11, GTSF1L, CTD-2020P22.1, PHB1P16, OR12D3, LRRC31, OR2A14, BX842568.1, CRISP1, RP11-341D18.6, OR4C46, UQCRBP3, CDK2AP2P1, TRPV4, RPL5P19, OR8J3, RP4-604G5.3, RP11-115C21.4,
RP11-439E19.6, AC140725.8, PTGER4P2, CHI3L2, DNAH11, EFNB2, KRT18P8, TRIM75, YME1L1, AC027612.3, RP11-492D6.3, SPATA1, LA16C-2F2.5, TERB1, RP11-405F3.2, KCNJ14, RP11-234P3.4, KRT17P5, RP11-1100L3.4, RP11-554D14.1, RPL23AP49, REEP2, CGB2, CHD1, RP11-168J18.6,
RP3-477M7.5, GPR158, TRIM73, OLA1P3, ACADL, SHISA9, TEKT3, TMPRSS11BNL, HINFP, NAT14, CNKSR3, TAF1A, MDH1B, INO80C, RP11-382F24.1, CDK2AP2P2, RP11-75L1.6, HTR1E, DNAL1, CIR1P3, RP11-327P2.7, MARVELD3, BCAS4, USHBP1, CTB-47B11.1,
PPWD1, FOXRED1, L2HGDH, AC013470.8, ZNF382, OR1X5P, MPLKIP, PODN, HHLA2, OR51E2, GPR157, GLYAT, OR1S2, PDE4C, SSTR2, PLCXD3, NXNL2, CCDC198, ZNF621, ADAMTSL3, RBM22P2, RP11-262D11.2, USP9YP34, RIMKLA, AL691477.1,
AC010894.4, NDRG2, RP11-286N22.8, AC068042.1, SMIM31, ZNF829, SLC16A10, TCOF1, ADRB1, DOCK8-AS1, IGHV3-30-2, SUSD5, ONECUT3, IGHV3-79, ZNF774, GGT5, HSD11B1L, C2orf92, SPATA2P1, GTF2IRD2, H1-7, SLC25A34, GNMT, BEND2, KIF19,
AIRE, DENND2C, PDPK2P, ZNF716, FBXO27, CA14, TRHDE, LHFPL5, MAGI1, GLB1L3, MYL10, AC002429.5, GRTP1, ZNF793, ZNF487, WTIP, PNPLA3, ZNF554, KRR1, CA5A, YAF2, WDR17, CFAP221, ATP2C2, ELP6,
NSMCE3, RGPD1, GTF2E2, DENND2A, ZBTB8A, ACOT11, INTU, CCNYL2, ODF2L, RP11-141C7.2, LPAR6, ATP5MC1P7, XKR9, MYO15A, TAF11, UGT2B27P, ZNF19, RP11-434D2.11, RHBG, RP11-463C14.1, SERTM1, DACT3, RP11-333E13.4, KRT18P10, ANKRD33,
LL0XNC01-220B11.1, ELMOD3, TMEM130, NRDE2, CPT1C, PCDHB13, LARP6, C5AR2, UQCRHL, TOGARAM2, CTNNA2, ZNF771, RP11-468N14.11, FAM120C, FUT2, CATSPERG, PROSER3, PLA2G4C, BAZ2A, PTGIR, ACTR3C, EFCAB12, SLC28A2, CDH18, RP11-346I3.2,
SVOP, RP11-382D8.5, CYP27C1, SCD5, SPIRE2, ENHO, PTGR3, SLC29A4, RSPH10B2, KRTAP9-6, KIR3DX1, ACTL11P, AC156455.2, AP003068.18, TIGD1, ZBTB8B, MCF2L2, RSPH10B, SLCO1C1, DDX59, MTND4P5, ESYT3, PCDHA5, RP11-111M22.2, RP11-192H23.4,
SDHAF2, ECHDC2, FGFR2, PTPN14, OR1S1, OLAH, OPRD1, ZNF713, TMEM239, AL354828.2, RNF125, GS1-531I17.2, HERC2P8, HRG, RORB, HERC2P5, MAGI2, ARSK, ARHGAP5, AC008132.13, HAVCR1, MOBP, ABCD4, KCNA7, LHCGR,
CDC20B, IRAK1BP1, ZNF674, TSPAN10, TBXA2R, RP11-374M1.11, GTF2IRD1, WNT9B, NRXN3, KCNE1, CCDC122, SHANK1, KCNN3, HCFC2, AJAP1, SLC16A6, KRTAP21-1, TRAV12-3, LRRC74B, P3H4, GPC2, RP11-96C23.11, IBA57, TLCD2, MGAT4C

Transcription factor: ZNF326 (zinc finger protein 326)
